# ethanolamine-containing compound metabolic process

Organism: Homo sapiens
Source: Harmonizome dataset GO Biological Process Annotations 2015
Set type: biological process

The chemical reactions and pathways involving ethanolamine (2-aminoethanol) and compounds derived from it. (Gene Ontology, GO_0042439)

Genes (80):
ABHD3, ACHE, ALDH7A1, APOA1, APOA2, APOA5, BCHE, CDS1, CEPT1, CETP, CHAT, CHDH, CHKA, CHKB, CHPT1, CLN3, DBI, DMGDH, ENPP2, ENPP6, ENPP7, FABP5, GPAT4, GPLD1, LCAT,
LIPC, LPCAT1, LPCAT2, LPCAT3, LPCAT4, LPIN1, LPIN2, LPIN3, MBOAT1, MBOAT2, MECP2, PAFAH1B1, PCYT1A, PCYT1B, PEMT, PHOSPHO1, PLA2G10, PLA2G12A, PLA2G15, PLA2G1B, PLA2G2A, PLA2G2D, PLA2G2E, PLA2G2F, PLA2G3,
PLA2G4A, PLA2G4C, PLA2G4D, PLA2G4E, PLA2G4F, PLA2G5, PLA2G6, PLAAT3, PLB1, PLBD1, PNPLA6, PNPLA8, PON1, SAMD8, SGMS1, SGMS2, SLC27A1, SLC44A1, SLC44A2, SLC44A3, SLC44A4, SLC44A5, SMPD1, SMPD2, SMPD3,
SMPD4, SMPDL3A, SMPDL3B, SPTLC1, SPTLC2

Link: http://amigo.geneontology.org/amigo/term/GO:0042439
